Organism: Homo sapiens
Source: Gene Ontology annotations
Aspect: molecular function
Evidence codes: IBA biological aspect of ancestor; IDA direct assay; IEA electronic annotation; IMP mutant phenotype; NAS non-traceable author statement

Genes annotated directly (2):
- ABCC4 (ATP binding cassette subfamily C member 4 (PEL blood group)): enables, NAS PMID:7557451
- HPGD: enables, IDA PMID:10198228; IDA PMID:15581601; IDA PMID:16828555; IDA PMID:2025296; 5 more

GO term: 15-hydroxyprostaglandin dehydrogenase (NAD+) activity
Catalysis of the reaction: (5Z,13E)-(15S)-11-alpha,15-dihydroxy-9-oxoprost-13-enoate + NAD+ = (5Z,13E)-11-alpha-hydroxy-9,15-dioxoprost-13-enoate + NADH + H+.
Identifier: GO:0016404
Parent terms: is a oxidoreductase activity, acting on the CH-OH group of donors, NAD or NADP as acceptor
